Relations of Homo sapiens ADAT2 in curated interaction databases, through Pathway Commons

ADAT2 interacts with ADAT3 (IntAct/BioGRID) [PMID 26186194, 28514442, 33961781]; APP (BioGRID) [PMID 21832049]; BRCA1 (BioGRID) [PMID 32290274]; CALML3 (BioGRID) [PMID 33961781]; CASP8 (BIND) [PMID 15665818]; CTSD (BIND) [PMID 15665818]; FADD (BIND) [PMID 15383280, 15665818]; FGG (BioGRID) [PMID 33961781]; HNRNPL (BioGRID) [PMID 28611215]; NAV2 (IntAct/BioGRID) [PMID 25416956]; NOL3 (BIND) [PMID 15383280]; SGTB (IntAct/BioGRID) [PMID 32296183]; SMARCD1 (IntAct/BioGRID) [PMID 32296183]; SPRED1 (IntAct) [PMID 32814053]; UFL1 (BioGRID) [PMID 32807901].